Organism: Drosophila melanogaster
Source: Gene Ontology annotations
Aspect: biological process
Evidence codes: IMP mutant phenotype

Genes annotated directly (1):
- foxo (forkhead box, sub-group O): acts upstream of, IMP PMID:19822665

GO term: negative regulation of fat cell proliferation
Any process that stops or decreases the rate or extent of fat cell proliferation.
Identifier: GO:0070345
Synonyms: down regulation of fat cell proliferation; down-regulation of fat cell proliferation; downregulation of fat cell proliferation; negative regulation of adipocyte proliferation; negative regulation of adipose cell proliferation
Parent terms: is a negative regulation of cell population proliferation; is a regulation of fat cell proliferation
Regulates: negatively regulates fat cell proliferation
